Organism: Drosophila melanogaster
Source: Alliance of Genome Resources curated wild-type expression

Genes expressed here (4):
- Abi (Abelson interacting protein): (embryonic stage 17, immunohistochemistry) PMID:19675132
- HGTX (HGTX): (embryonic stage 7, RNA in situ) PMID:19232326; (embryonic stage 9, immunohistochemistry) PMID:19232326; 1 more
- rst (roughest): (embryonic stage, in situ reporter)
- side (sidestep): (embryonic stage 12, immunohistochemistry) PMID:19369411

Structure: midline
Line that runs along the anterior-posterior axis of the body, dividing it into two bilaterally symmetric regions.
Identifier: FBbt:00111739
Parent terms: is a anatomical line; part of organism
